microRNA set: AC004951.6
Species: Homo sapiens
Database: miEAA, NPInter mature

microRNAs (16):
hsa-miR-106a-3p, hsa-miR-125a-3p, hsa-miR-125b-5p, hsa-miR-129-2-3p, hsa-miR-129-5p, hsa-miR-18a-3p, hsa-miR-18b-5p, hsa-miR-216a-3p, hsa-miR-326, hsa-miR-330-3p, hsa-miR-346, hsa-miR-3681-3p, hsa-miR-370-3p, hsa-miR-4319, hsa-miR-493-5p, hsa-miR-760
